# PMC10337191-12920 2023 1597 MOESM5 ESM.docx-0-Down Regulated

Organism: Homo sapiens
Source: Enrichr library Rummagene signatures
Set type: gene sets mined from supplementary tables of open-access papers
Resource: https://rummagene.com/

Labelled down (11):
- PARD3 (par-3 family cell polarity regulator)
- TEX264 (testis expressed 264, ER-phagy receptor)
- FOXN3 (forkhead box N3)
- GDF11 (growth differentiation factor 11)
- ASPH (aspartate beta-hydroxylase)
- ZHX2 (zinc fingers and homeoboxes 2)
- DNMT3A (DNA methyltransferase 3 alpha)
- MIER2 (MIER family member 2)
- SVIL (supervillin)
- ALCAM (activated leukocyte cell adhesion molecule)
- IRAK3 (interleukin 1 receptor associated kinase 3)

Study: PMC10337191
